GO term: IgM B cell receptor complex
Species: Rattus norvegicus
Database: Gene Ontology annotations
Description: An IgM immunoglobulin complex that is present in the plasma membrane of B cells and is composed of two identical immunoglobulin heavy chains of the IgM isotype and two identical immunoglobulin light chains and a signaling subunit, a heterodimer of the Ig-alpha and Ig-beta proteins.
Identifier: GO:0071755
Parent terms: is a B cell receptor complex; is a IgM immunoglobulin complex
Aspect: cellular component
Evidence codes: IEA electronic annotation; ISO sequence orthology

Genes annotated directly (2):
- Cd79b (CD79b molecule): part of, IEA; ISO
- Cd79a (CD79a molecule): part of, IEA; ISO
